Organism: Homo sapiens
Source: Enrichr library PFOCR Pathways 2023
Set type: genes read from a pathway figure of a published paper
Resource: https://pfocr.wikipathways.org/

Genes (9):
ACLY, ACOD1, ARG1, FAS, IL16, PFKFB1, PFKFB3, PGD, SUCNR1

Gene list: PMC6618143 F3
Study: PMC6618143
